microRNA: gga-miR-2130
Species: Gallus gallus
Database: miRDB v6.0
Method: targets predicted by MirTarget, scored from 50 to 100; a score above 80 is most likely real

Predicted targets, score 80 to 90 (42):
AHI1, AMOTL1, ATP6AP2, BACH1, CBLN3, CDH2, CGNL1, CLCN1, CPNE1, CPTP, DISP3, FAM107A, FGD5, HDHD5L, KCNA6, KIF21B, LOC107054798, LOC418298, LTB4R3, MRGPRH, MXI1, NAT10, NEURL1, NUBPL, NUCB2,
ORMDL3, PDE5A, PER3, PHF14, PMAIP1, POU2AF1, PPP2R3A, PRPS1L1, RESF1, SUCO, TAOK1, TM9SF3, TPRN, TTPAL, UBAP1, UBE2J2, ZBTB18

Predicted targets, score 90 to 100 (12):
- EPHA7 (EPH receptor A7)
- KLF13 (Kruppel like factor 13)
- NOS1 (nitric oxide synthase 1)
- EPS15 (epidermal growth factor receptor pathway substrate 15)
- SIGIRR (single Ig and TIR domain containing)
- COL8A2 (collagen type VIII alpha 2 chain)
- RPS6KB1 (ribosomal protein S6 kinase B1)
- FBXW11 (F-box and WD repeat domain containing 11)
- C1HXORF59 (chromosome 1 open reading frame, human CXORF59)
- FBXL14 (F-box and leucine rich repeat protein 14)
- HDAC9 (histone deacetylase 9)
- LOC422426 (uncharacterized LOC422426)

Transcript models since retired from RefSeq, score 80 or more (30):
- XM_015299613
- XM_004948063
- XM_004941239
- XM_015294874
- XM_004935721
- XM_015293595
- XM_015295016
- XM_015292642
- XM_004935722
- XM_004941238
- XM_003640965
- XM_004941236
- XM_015278902
- XM_425704
- XM_420631
- XM_015294875
- XM_015289011
- XM_015287164
- XM_015296685
- XM_015296684
- XM_015295197
- XM_015278901
- XM_015284170
- XM_004941237
- XM_425806
- XM_015296683
- XM_015286202
- XM_015277444
- XM_015284169
- XM_413790
